GO term: nucleosome
Species: Caenorhabditis elegans
Database: Gene Ontology annotations
Description: A complex comprised of DNA wound around a multisubunit core and associated proteins, which forms the primary packing unit of DNA into higher order structures.
Identifier: GO:0000786
Parent terms: is a protein-DNA complex; part of chromatin
Child terms with annotated genes: CENP-A containing nucleosome (3)
Aspect: cellular component
Evidence codes: IBA biological aspect of ancestor; IDA direct assay; IEA electronic annotation

Genes annotated directly (4):
- mes-3 (Polycomb protein mes-3): part of, IDA PMID:15380065
- mes-2 (Histone-lysine N-methyltransferase mes-2): part of, IDA PMID:15380065
- mes-6 (Polycomb protein mes-6): part of, IDA PMID:15380065
- his-72 (Histone H3.3 type 2): part of, IDA PMID:16846252; IEA; IBA

Genes annotated directly: part of, IEA (45):
- his-44 (Histone H2B 1)
- his-64 (Histone H4)
- his-24 (Histone 24)
- hil-4 (Histone H1.4)
- his-4 (Histone H2B 2)
- his-46 (Histone H4)
- his-60 (Histone H4)
- his-11 (Histone H2B 1)
- hil-3 (Histone H1.3)
- his-18 (Histone H4)
- his-54 (Histone H2B 2)
- his-56 (Histone H4)
- his-20 (Histone H2B 2)
- hil-8 (H15 domain-containing protein)
- his-62 (putative histone H2B 4)
- his-10 (Histone H4)
- his-31 (Histone H4)
- his-1 (Histone H4)
- his-52 (Histone H2B 2)
- his-48 (putative histone H2B 4)
- his-73 (Histone H2A/H2B/H3 domain-containing protein)
- his-15 (Histone H2B 1)
- hil-2 (Histone H1.2)
- his-66 (putative histone H2B 4)
- his-58 (putative histone H2B 4)
- hil-5 (Histone H1.5)
- his-29 (Histone H2B 1)
- Y73B6A.1 (Protein kinase domain-containing protein)
- his-26 (Histone H4)
- his-5 (Histone H4)
- hil-6 (Putative histone H1.6)
- hil-1 (Histone H1.X)
- his-39 (Histone H2A/H2B/H3 domain-containing protein)
- his-38 (Histone H4)
- his-14 (Histone H4)
- his-37 (Histone H4)
- his-28 (Histone H4)
- his-8 (Histone H2B 2)
- his-67 (Histone H4)
- his-41 (putative histone H2B 3)
- his-34 (Histone H2B 1)
- cpar-1 (Histone H3-like centromeric protein cpar-1)
- his-50 (Histone H4)
- hcp-3 (Histone H3-like centromeric protein hcp-3)
- his-22 (Histone H2B 2)

Genes annotated directly: part of, IEA; IBA (39):
F20D6.9 his-12 his-13 his-16 his-17 his-19 his-2 his-21 his-25 his-27 his-3 his-30 his-32 his-33 his-35 his-40 his-42 his-43 his-45 his-47 his-49 his-51 his-53 his-55 his-57
his-59 his-6 his-61 his-63 his-65 his-68 his-69 his-7 his-70 his-71 his-74 his-9 htas-1 htz-1

Further genes annotated to more specific terms (1):
ZC155.2
